lung lobe formation (GO:0060464)
Rattus norvegicus, miEAA, GO Annotations indirect mature

microRNAs (1):
rno-miR-1-3p
